Organism: Homo sapiens
Source: ChEA3 tissue library, innate immunity
Content: genes co-expressed with the factor in samples of this tissue

Co-expressed genes (300):
SHQ1, FAM111B, FBXO5, SERHL2, STIL, ATP5MF-PTCD1, CDCA3, TCL1A, TTK, SF3B3, SGO1, RAD54B, OCA2, GINS1, KIF11, CENPN, RFWD3, SKA1, NCAPD2, PBK, SIGLEC29P, PRAC2, NUP155, CCDC68, SHCBP1,
RP11-415I12.2, SIGLEC28P, ORC1, ASPM, SLFN13, NUF2, PDLIM1, TMPO, RACGAP1, CDH17, CYB5B, RP11-61D1.3, TOP2A, TRDJ3, IPO11, DTL, NEK2, ONECUT2, HOXB4, FDPSP8, IFITM5, BUB1, ZGRF1, ELK4, PRR11,
SUV39H2, TMEM183A, MPHOSPH9, UBE2T, TRDC, SPDL1, TUBB, KIF20B, DMRT1, NCMAP, KPNA2, CSE1L, ESCO2, KIF2C, CIP2A, CCNE2, ATAD2, AC005682.6, PLK4, TBX20, CDCA5, TMEM209, CCNA2, TIMELESS, CKAP2L,
NUP205, HSPE1P27, BRI3BP, UBE2C, MNX1, RP11-325P15.1, ERLEC1P1, TRIM61, AC009961.5, CDK1, TCL1B, MCM4, RP11-551L14.8, SNX18P7, RP11-822E23.6, CDCA2, ENPP7P8, DLGAP5, PXMP2, FARSB, KNTC1, AC012501.3, HOXB3, KIF14, PLEKHH1,
NKD2, RFC5, MND1, RPL12P10, IARS2, CEP55, ABCB10, KLRC4-KLRK1, RP11-599J14.2, ECT2, MCM8, CCDC138, KIF18A, AURKA, E2F8, GLT1D1, KNL1, BRD9, PARPBP, SKA3, SKAP1, UHRF1, C12orf75, RAN, GAS2,
BRCA1, HCAR1, KIF15, NCAPG2, NUSAP1, DDX6P2, ZNF136, DSCC1, UTP4, CENPF, LCT, PIP5K1A, CCT3, ZWINT, CFAP100, POLQ, FCRLA, NUP54, HMMR, ZSCAN12, KARS1, TP53, RUMY2, TRDJ4, WNT10B,
FEN1, ACSM3, NLRP6, MCM10, TRDJ2, DDX19A, GEN1, USP10, ORC5, RP11-326C3.4, ARID2, EEF1DP1, IGHJ4, GMNN, SLC38A1, POLE2, MCM3, NRIP2, UNG, KHDC1, CCDC38, TBC1D29P, RPAP3, ESPL1, MCM7,
GTSE1, NCAPG, RP11-646I6.3, SIX4, CDC25A, TPD52, SASS6, KIFC1, ADAMTS18, HSP90AB1, CAND1, CENPK, MKI67, TUBA1B, UTP20, LDAH, RP11-38J22.2, SLF1, CDCA8, RAD54L, DNAJA3, ZNF566, MAD2L1, RP11-540B6.2, ZBTB24,
IGKJ1, MTHFD1, DUSP5P1, SRPK1, EXO1, MCM6, RP11-22B23.2, SMC2, LDHC, PABPC1L2A, MELK, BLM, GTF2H2C_2, GCSHP5, CCT5, RUMY3, TLL2, TPX2, CCT2, KIF22, KASH5, CACNB4, TRIP13, RP11-161H23.8, ZNF599,
DDIAS, HEATR1, CEACAM5, POLA2, ACTL6A, BNIP3P11, C5orf34, BAIAP2L1, EED, HEATR4, RBBP7, TICRR, FOXM1, GLRA3, RRM1, NUP153, CCNB1, SIX1, EZR, TUBA8, MTND5P19, TAMM41, USP1, ILF2, ZBED1P1,
CCDC32, RP11-648O15.1, RMDN1, POC5, AURKB, PGBD1, FANCI, NUP160, ADH1C, RFC3, NUDT6, IGKJ3, RP11-520B13.8, PLA2G4D, NUP37, DLX1, IDE, ABCD2, OAZ3, ZMYM1, NCAPD3, RP11-241F15.1, PRC1, AC073415.2, CDC6,
RP11-156G14.6, MGAT3, AC002310.10, CTC-352P4.1, DNAJC12, CTD-2350C19.5, NRAP, GALNT15, OR1E1, FAM27D1, RP11-551L14.7, PABPC1P12, CTD-3018O17.5, PLIN1, PABPC1P6, CEACAMP3, RP11-1217F2.22, C12orf42, AC093166.2, AL355480.1, OR4C9P, PABPC1P9, RP11-10F11.3, IGHV3-20, PABPC1P13

Transcription factor: HOXB7 (homeobox B7)
